positive regulation of cell adhesion mediated by integrin
Homo sapiens, miEAA, miRPathDB GO Biological process mature

microRNAs (2):
- hsa-miR-199a-5p
- hsa-miR-125a-5p
